Mycobacterium Gordonae
Homo sapiens, Enrichr library Rare Diseases GeneRIF Gene Lists

Set type: genes associated with a disease
Resource: https://www.ncbi.nlm.nih.gov/gene/about-generif

Genes (62):
- C4A (complement C4A (Chido/Rodgers blood group))
- C4B (complement C4B (Chido/Rodgers blood group))
- CAMKK2 (calcium/calmodulin dependent protein kinase kinase 2)
- CAMP (cathelicidin antimicrobial peptide)
- CCL19 (C-C motif chemokine ligand 19)
- CCL20 (C-C motif chemokine ligand 20)
- CFTR (CF transmembrane conductance regulator)
- CIITA (class II major histocompatibility complex transactivator)
- CLEC7A (C-type lectin domain containing 7A)
- CXCL10 (C-X-C motif chemokine ligand 10)
- CXCL8 (C-X-C motif chemokine ligand 8)
- DLAT (dihydrolipoamide S-acetyltransferase)
- DPP4 (dipeptidyl peptidase 4)
- DUSP14 (dual specificity phosphatase 14)
- FLOT1 (flotillin 1)
- GATA2 (GATA binding protein 2)
- GNLY (granulysin)
- GSDMD (gasdermin D)
- HBB (hemoglobin subunit beta)
- HLA-A (major histocompatibility complex, class I, A)
- HLA-B (major histocompatibility complex, class I, B)
- HLA-DMA (major histocompatibility complex, class II, DM alpha)
- HLA-DQB1 (major histocompatibility complex, class II, DQ beta 1)
- HLA-DRB1 (major histocompatibility complex, class II, DR beta 1)
- HMOX1 (heme oxygenase 1)
- IFNG (interferon gamma)
- IFNGR1 (interferon gamma receptor 1)
- IL10 (interleukin 10)
- IL12B (interleukin 12B)
- IL12RB1 (interleukin 12 receptor subunit beta 1)
- IL18 (interleukin 18)
- IL1B (interleukin 1 beta)
- ITGAM (integrin subunit alpha M)
- MBL2 (mannose binding lectin 2)
- MIF (macrophage migration inhibitory factor)
- MIR142 (microRNA 142)
- MIR346 (microRNA 346)
- MR1 (major histocompatibility complex, class I-related)
- NLRP3 (NLR family pyrin domain containing 3)
- NOD2 (nucleotide binding oligomerization domain containing 2)
- P2RX7 (purinergic receptor P2X 7)
- PRKCA (protein kinase C alpha)
- PTX3 (pentraxin 3)
- RAG1 (recombination activating 1)
- RETN (resistin)
- REXO2 (RNA exonuclease 2)
- SEC61A1 (SEC61 translocon subunit alpha 1)
- SERPINA1 (serpin family A member 1)
- SLC11A1 (solute carrier family 11 member 1)
- SQSTM1 (sequestosome 1)
- STAT1 (signal transducer and activator of transcription 1)
- SYK (spleen associated tyrosine kinase)
- TF (transferrin)
- TLR1 (toll like receptor 1)
- TLR2 (toll like receptor 2)
- TLR4 (toll like receptor 4)
- TNF (tumor necrosis factor)
- TREML1 (triggering receptor expressed on myeloid cells like 1)
- TTK (TTK protein kinase)
- VDR (vitamin D receptor)
- WAS (WASP actin nucleation promoting factor)
- WASL (WASP like actin nucleation promoting factor)
